# proteasome-mediated ubiquitin-dependent protein catabolic process

Organism: Candida tropicalis MYA-3404
Source: Gene Ontology annotations
Aspect: biological process
Evidence codes: IEA electronic annotation

The chemical reactions and pathways resulting in the breakdown of a protein or peptide by hydrolysis of its peptide bonds, initiated by the covalent attachment of ubiquitin, and mediated by the proteasome.

Genes annotated directly (2):
- RAD23 (Rad23p): acts upstream of or within, IEA
- RPN4 (stress-regulated transcription factor): acts upstream of or within, IEA

Further genes annotated to more specific terms (4):
CTRG_00743 CDC53 TIP120 CTRG_02816

Identifier: GO:0043161
Synonyms: proteasomal pathway; proteasomal ubiquitin-dependent protein breakdown; proteasomal ubiquitin-dependent protein catabolic process; proteasomal ubiquitin-dependent protein catabolism; proteasomal ubiquitin-dependent protein degradation
Parent terms: is a ubiquitin-dependent protein catabolic process; is a proteasomal protein catabolic process
Child terms with annotated genes: anaphase-promoting complex-dependent catabolic process (2); SCF-dependent proteasomal ubiquitin-dependent protein catabolic process (2)
